Organism: Homo sapiens
Source: Rat Genome Database disease ontology annotations
Evidence codes: EXP inferred from experiment; IAGP association of genotype and phenotype; IEP expression pattern; IMP mutant phenotype; ISO sequence orthology

Genes annotated directly (30):
- CAT (catalase): IEP PMID:9892499
- CCL2 (C-C motif chemokine ligand 2): EXP from CTD PMID:20102417
- CCR1 (C-C motif chemokine receptor 1): ISO PMID:12874303
- CCR2 (C-C motif chemokine receptor 2): ISO PMID:12874303
- CCR5 (C-C motif chemokine receptor 5): IAGP PMID:23632983
- CD163 (CD163 molecule): IEP PMID:32023254
- CD274 (CD274 molecule): ISO PMID:16358363
- COL1A1 (collagen type I alpha 1 chain): IAGP PMID:25562121
- CXCL8 (C-X-C motif chemokine ligand 8): EXP from CTD PMID:20102417
- FOXP3 (forkhead box P3): IEP PMID:29205403
- IFNG (interferon gamma): EXP from CTD PMID:20102417 | treatment, ISO PMID:27999013
- IL10 (interleukin 10): EXP from CTD PMID:20102417; IEP PMID:29205403
- IL13 (interleukin 13): treatment, ISO PMID:12739821; ISO PMID:18924210
- IL17A (interleukin 17A): IEP PMID:29205403
- IL1B (interleukin 1 beta): EXP from CTD PMID:20102417
- IL23A (interleukin 23 subunit alpha): ISO PMID:29078003
- IL32 (interleukin 32): ameliorates, IMP PMID:28709468 | susceptibility, IAGP PMID:32023240
- IL4 (interleukin 4): EXP from CTD PMID:20102417
- KLRK1 (killer cell lectin like receptor K1): treatment, ISO PMID:26290604
- LTB (lymphotoxin beta): ISO PMID:17911622
- MMP2 (matrix metallopeptidase 2): EXP from CTD PMID:21091666 | treatment, IEP PMID:21091666
- PDCD1LG2 (programmed cell death 1 ligand 2): ISO PMID:16358363
- PIK3CD (phosphatidylinositol-4,5-bisphosphate 3-kinase catalytic subunit delta): treatment, ISO PMID:27999013
- SLC11A1 (solute carrier family 11 member 1): IAGP PMID:20089160
- SOD1 (superoxide dismutase 1): IEP PMID:9892499
- STAT4 (signal transducer and activator of transcription 4): ISO PMID:10458767
- TLR2 (toll like receptor 2): IEP PMID:20493664
- TLR4 (toll like receptor 4): IEP PMID:20493664
- TLR9 (toll like receptor 9): IEP PMID:20493664
- TNF (tumor necrosis factor): EXP from CTD PMID:20102417

Shown not to apply (3):
- LTA (lymphotoxin alpha)
- CCR5 : no association, IAGP PMID:17214851
- TNF : no association, IAGP PMID:16950634

Further genes annotated to more specific terms (1):
- LTA (lymphotoxin alpha)

Disease: cutaneous leishmaniasis
A leishmaniasis that involves skin infection caused by Leishmania species, resulting in one or more cutaneous lesions.
Identifier: DOID:9111
Synonyms: American Leishmaniasis; Asian desert cutaneous leishmaniasis; Cutaneous Leishmaniases; leproid leishmaniasis; New World Leishmaniasis; Old World Leishmaniasis
Parent terms: is a leishmaniasis
Child terms with annotated genes: mucocutaneous leishmaniasis (3)
